Organism: Rattus norvegicus
Source: Gene Ontology annotations
Aspect: biological process
Evidence codes: IEA electronic annotation; IMP mutant phenotype; ISO sequence orthology; ISS sequence or structural similarity

Genes annotated directly (8):
- Prkn (parkin RBR E3 ubiquitin protein ligase): involved in, IMP PMID:28608965; IEA; ISO
- Atg7 (autophagy related 7): involved in, IMP PMID:37042059
- Ambra1 (autophagy and beclin 1 regulator 1): involved in, IEA; ISO
- Dele1 (DAP3 binding cell death enhancer 1): involved in, IEA; ISO
- Stub1 (STIP1 homology and U-box containing protein 1): involved in, IMP PMID:29934347
- Fbxo7 (F-box protein 7): involved in, IMP (occurs in dopaminergic neuron) PMID:26310625; IEA; ISO
- Gdf1 (growth differentiation factor 1): involved in, IEA
- Vps13d (vacuolar protein sorting 13 homolog D): involved in, IEA; ISO

Genes annotated directly: involved in, ISS; ISO (4):
Irgm, Eif2ak1, Slc25a4, Slc25a5

Genes annotated directly: involved in, ISO (5):
Cers1, Htt, Nod2, Ube2a, Vdac1

Further genes annotated to more specific terms (9):
Gba1, Huwe1, Hdac6, Tomm7, Cdc37, Mul1, Pink1, Atp5if1, Hk2

GO term: positive regulation of mitophagy
Any process that activates or increases the frequency, rate or extent of mitophagy.
Identifier: GO:1901526
Synonyms: positive regulation of macromitophagy; up regulation of macromitophagy; up-regulation of macromitophagy; upregulation of macromitophagy
Parent terms: is a positive regulation of macroautophagy; is a regulation of mitophagy; is a positive regulation of autophagy of mitochondrion
Regulates: positively regulates mitophagy
Child terms with annotated genes: positive regulation of type 2 mitophagy (11)
